Organism: Macaca mulatta
Source: Gene Ontology annotations
Aspect: cellular component
Evidence codes: IBA biological aspect of ancestor; IEA electronic annotation

Genes annotated directly (2):
- IFTAP (intraflagellar transport associated protein): is active in, IBA | located in, IEA
- ARL13B (ADP ribosylation factor like GTPase 13B): is active in, IEA | located in, IEA

Genes annotated directly: located in, IEA (7):
ARL13A C1H1orf115 CFAP96 DYNLL2 ENKD1 PHYH PKHD1

Genes annotated directly: is active in, IEA (12):
DRD5 NPY5R IFT80 SMO F7GAL1 MCHR1 NPY2R GALR2 TTLL6 SSTR3 TTLL4 GALR3

Further genes annotated to more specific terms (103):
- NPHP4 (nephrocystin 4)
- GUCA1B (guanylate cyclase activator 1B)
- LYAR (Ly1 antibody reactive)
- GNGT1 (G protein subunit gamma transducin 1)
- CRB1 (crumbs cell polarity complex component 1)
- MAGI2 (membrane associated guanylate kinase, WW and PDZ domain containing 2)
- CNGB3 (cyclic nucleotide gated channel subunit beta 3)
- VCAN (versican)
- RGS9 (regulator of G protein signaling 9)
- STX3 (syntaxin 3)
- ROM1 (retinal outer segment membrane protein 1)
- GNB1 (G protein subunit beta 1)
- KIFAP3 (kinesin associated protein 3)
- A0A1D5QA68
- IFT140 (intraflagellar transport 140)
- ARRB2 (arrestin beta 2)
- A0A1D5QH92
- PCARE
- MYO3B (myosin IIIB)
- BSG (basigin)
- GNAT3 (G protein subunit alpha transducin 3)
- WDR19 (WD repeat domain 19)
- OCRL (OCRL inositol polyphosphate-5-phosphatase)
- GRK1 (G protein-coupled receptor kinase 1)
- GNB5 (G protein subunit beta 5)
- GNAT1 (G protein subunit alpha transducin 1)
- PTGS1 (prostaglandin-endoperoxide synthase 1)
- PRCD (photoreceptor disc component)
- SLC24A1 (solute carrier family 24 member 1)
- ARR3 (arrestin 3)
- PDE6C (phosphodiesterase 6C)
- RPGR (retinitis pigmentosa GTPase regulator)
- ATP1A4 (ATPase Na+/K+ transporting subunit alpha 4)
- MAP1B (microtubule associated protein 1B)
- GNAT2 (G protein subunit alpha transducin 2)
- GUCY2F (guanylate cyclase 2F, retinal)
- LOC696443
- MAP1A (microtubule associated protein 1A)
- TSGA10IP (testis specific 10 interacting protein)
- IFT52 (intraflagellar transport 52)
- CFAP410 (cilia and flagella associated protein 410)
- SPTBN5 (spectrin beta, non-erythrocytic 5)
- USH2A (usherin)
- PDE6H (phosphodiesterase 6H)
- PRPH2 (peripherin 2)
- SNAP25 (synaptosome associated protein 25)
- OPN5 (opsin 5)
- SDCCAG8 (SHH signaling and ciliogenesis regulator SDCCAG8)
- ANK3 (ankyrin 3)
- LOC114669927 (X-linked retinitis pigmentosa GTPase regulator)
- RP1 (RP1 axonemal microtubule associated)
- TTC8 (tetratricopeptide repeat domain 8)
- ZNF319 (zinc finger protein 319)
- ARRB1 (arrestin beta 1)
- IQCB1 (IQ motif containing B1)
- GRK7 (G protein-coupled receptor kinase 7)
- GUCA1A (guanylate cyclase activator 1A)
- RGS9BP (regulator of G protein signaling 9 binding protein)
- RPGRIP1L (RPGRIP1 like)
- IFT20 (intraflagellar transport 20)
- OPN3 (opsin 3)
- SPATA7 (spermatogenesis associated 7)
- TBCC (tubulin folding cofactor C)
- GUCY2D (guanylate cyclase 2D, retinal)
- TOPORS (TOP1 binding arginine/serine rich protein, E3 ubiquitin ligase)
- FAM161A (FAM161 centrosomal protein A)
- IFT57 (intraflagellar transport 57)
- CIB2 (calcium and integrin binding family member 2)
- SLC24A4 (solute carrier family 24 member 4)
- RHO (rhodopsin)
- RPGRIP1 (RPGR interacting protein 1)
- PROM1 (prominin 1)
- HNF1A (HNF1 homeobox A)
- MYRIP (myosin VIIA and Rab interacting protein)
- A0A5F8AJB8
- SAG (S-antigen visual arrestin)
- PCDHB13 (protocadherin beta 13)
- CDHR1 (cadherin related family member 1)
- OPN1LW (opsin 1, long wave sensitive)
- PEX6 (peroxisomal biogenesis factor 6)
- GNA11 (G protein subunit alpha 11)
- LCA5 (lebercilin LCA5)
- PDE6A (phosphodiesterase 6A)
- PDE6B (phosphodiesterase 6B)
- OPN1MW (opsin 1, medium wave sensitive)
- MYO7A (myosin VIIA)
- IMPG1 (interphotoreceptor matrix proteoglycan 1)
- PCDH15 (protocadherin related 15)
- PDE6D (phosphodiesterase 6D)
- GUCA1C (guanylate cyclase activator 1C)
- RD3 (RD3 regulator of GUCY2D)
- USH1G (USH1 protein network component sans)
- SEPTIN2 (septin 2)
- MAK (male germ cell associated kinase)
- PDE6G (phosphodiesterase 6G)
- CERKL (ceramide kinase like)
- PDC (phosducin)
- BBS4 (Bardet-Biedl syndrome 4)
- LOC701476 (protocadherin beta-15)
- OPN1SW (opsin 1, short wave sensitive)
- CETN3 (centrin 3)
- ABCA4 (ATP binding cassette subfamily A member 4)
- WHRN (whirlin)

GO term: 9+0 non-motile cilium
A non-motile cilium where the axoneme has a ring of nine outer microtubule doublets but no central microtubules (and is therefore called a 9+0 axoneme).
Identifier: GO:0097731
Synonyms: 9+0 immotile cilium; non-motile 9+0 cilium
Parent terms: is a non-motile cilium
Child terms with annotated genes: photoreceptor cell cilium (103)
